Organism: Homo sapiens
Source: TFLink, small-scale evidence

Targets (1):
- GSC2 (goosecoid homeobox 2): inferred by curator [TRRUST]; PMID 9441739, 29087512

Transcription factor: GSC (goosecoid homeobox)
